Organism: Homo sapiens
Source: Harmonizome
Disease- or phenotype-causing gene mutations for heritable human diseases or phenotypes curated from biomedical publications

## parkinson disease 19, juvenile-onset
Genes: DNAJC6

## [bone mineral density qtl 13]
Genes: BMND13

## [blood group, mn]
Genes: GYPA

## fanconi anemia, complementation group d1
Genes: BRCA2

## spinocerebellar ataxia, autosomal recessive 16
Genes: STUB1

## {t-cell acute lymphoblastic leukemia}
Genes: MYB

## charcot-marie-tooth disease, axonal, type 2g
Genes: CMT2G

## {melanoma, cutaneous malignant, susceptibility to, 10}
Genes: POT1

## generalized epilepsy with febrile seizures plus, type 9
Genes: STX1B

## methemoglobinemia, type iv
Genes: CYB5A

## hepatic venoocclusive disease with immunodeficiency
Genes: SP110

## long qt syndrome 1
Genes: KCNQ1

## {alzheimer disease 9, late onset, susceptibility to}
Genes: ABCA7

## [plasma glucose, 2-hour, qtl 2]
Genes: GIPR

## immunodeficiency 21
Genes: GATA2

## adrenal hypoplasia, congenital, with hypogonadotropic hypogonadism
Genes: NR0B1

## encephalopathy, familial, with neuroserpin inclusion bodies
Genes: SERPINI1

## parkinson disease 6, early onset
Genes: PINK1

## hyperbilirubinemia, familial transient neonatal
Genes: UGT1A1

## epilepsy, childhood absence, 1
Genes: ECA1

## spastic paraplegia 19, autosomal dominant
Genes: SPG19

## {pelvic organ prolapse, susceptibility to, 1}
Genes: PVOP1

## {fatty liver disease, nonalcoholic, susceptibility to, 1}
Genes: NAFLD1

## ventricular tachycardia, idiopathic
Genes: GNAI2

## deafness, autosomal dominant 41
Genes: P2RX2

## charcot-marie-tooth disease, axonal, type 2s
Genes: IGHMBP2

## {obesity, susceptibility to, bmiq12}
Genes: PCSK1

## {macular degeneration, age-related, 9}
Genes: C3

## angioedema, hereditary, type iii
Genes: F12

## cerebral creatine deficiency syndrome 3
An amino acid metabolic disorder that has_material_basis_in a mutation in the GATM gene resulting in deficiency of arginine:glycine amidinotransferase which then limits creatine synthesis. (Human Disease Ontology, DOID_0050712)
Genes: GATM


Collection: OMIM Gene-Disease Associations
